Gene list: PMC11462941-CAS-115-2947-s001.pdf-158-IRF7_IRF7
Species: Homo sapiens
Database: Harmonizome dataset Rummagene Transcription Factor Associations 2026
Study: PMC11462941
Set type: transcription factor
Association: gene-transcription factor associations from automated text-mining of biomedical literature
Measurement: association by text-mining

Genes (47):
ADPGK AGPAT2 ANKS1B ARHGAP12 ARHGEF28 ATG4B ATP5F1E ATP5PB BRINP2 BTG1 FGD6 FILIP1 FNIP1 FUNDC2 H3C13 HOXC12 HVCN1 LHX4 LRRN2 MAN2B2 MOB3B MRPL51 N4BP2L1 NFIX NFYC
PDP2 PEX3 PHC1 PIP4K2A PPP6R1 ROGDI RPL37A RPS21 SMTN SPACA6 TMEM33 TRAF7 TUG1 VPS39 ZFP69 ZNF32 ZNF416 ZNF662 ZNF689 ZNF7 ZNF785 ZSCAN22
